Organism: Rattus norvegicus
Source: Rat Genome Database disease ontology annotations
Evidence codes: ISO sequence orthology

Genes annotated directly (4):
- Nipbl (NIPBL, cohesin loading factor): ISO from ClinVar PMID:25741868
- Abcc9 (ATP binding cassette subfamily C member 9): ISO from ClinVar PMID:22608503
- Mecp2 (methyl CpG binding protein 2): ISO from ClinVar PMID:32581362
- Arid1b (AT-rich interaction domain 1B): ISO from ClinVar PMID:25741868

Disease: Facial Hypertrichosis
Identifier: DOID:9008689
Parent terms: is a hypertrichosis
